Gene list: positive regulation of muscle tissue development
Species: Homo sapiens
Database: Harmonizome dataset GO Biological Process Annotations 2015
Description: Any process that activates or increases the frequency, rate or extent of muscle tissue development. (Gene Ontology, GO_1901863)
Link: http://amigo.geneontology.org/amigo/term/GO:1901863
Set type: biological process

Genes (45):
- MYOG (myogenin)
- HEY2 (hes related family bHLH transcription factor with YRPW motif 2)
- FGFR2 (fibroblast growth factor receptor 2)
- EFNB2 (ephrin B2)
- MYF6 (myogenic factor 6)
- SOX17 (SRY-box transcription factor 17)
- WNT3A (Wnt family member 3A)
- FGF9 (fibroblast growth factor 9)
- MRTFB (myocardin related transcription factor B)
- TBX2 (T-box transcription factor 2)
- HMGCR (3-hydroxy-3-methylglutaryl-CoA reductase)
- TBX5 (T-box transcription factor 5)
- GATA6 (GATA binding protein 6)
- TBX20 (T-box transcription factor 20)
- GATA4 (GATA binding protein 4)
- MYOCD (myocardin)
- GJA1 (gap junction protein alpha 1)
- AKAP6 (A-kinase anchoring protein 6)
- BCL2 (BCL2 apoptosis regulator)
- NRG1 (neuregulin 1)
- ERBB4 (erb-b2 receptor tyrosine kinase 4)
- CYP26B1 (cytochrome P450 family 26 subfamily B member 1)
- SHOX2 (SHOX homeobox 2)
- TBX1 (T-box transcription factor 1)
- BMP10 (bone morphogenetic protein 10)
- CDON (cell adhesion associated, oncogene regulated)
- NOTCH1 (notch receptor 1)
- WNT2 (Wnt family member 2)
- FGF2 (fibroblast growth factor 2)
- CCNB1 (cyclin B1)
- MYOD1 (myogenic differentiation 1)
- GPC1 (glypican 1)
- CDK1 (cyclin dependent kinase 1)
- USP2 (ubiquitin specific peptidase 2)
- BMP4 (bone morphogenetic protein 4)
- RPS6KB1 (ribosomal protein S6 kinase B1)
- BMAL1 (basic helix-loop-helix ARNT like 1)
- SHH (sonic hedgehog signaling molecule)
- MEF2C (myocyte enhancer factor 2C)
- RBPJ (recombination signal binding protein for immunoglobulin kappa J region)
- PPARGC1A (PPARG coactivator 1 alpha)
- FGFR1 (fibroblast growth factor receptor 1)
- MYF5 (myogenic factor 5)
- ADRB1 (adrenoceptor beta 1)
- GREM1 (gremlin 1, DAN family BMP antagonist)
